Estrogen-dependent gene expression
Homo sapiens, Harmonizome dataset Reactome Pathways 2024

Link: https://reactome.org/PathwayBrowser/#/R-HSA-9018519
Set type: pathway
Association: protein-pathway associations from curated pathways
Measurement: association by literature curation

Genes (118):
- AGO1 (argonaute RISC component 1)
- AGO2 (argonaute RISC catalytic component 2)
- AGO3 (argonaute RISC catalytic component 3)
- AGO4 (argonaute RISC component 4)
- ATF2 (activating transcription factor 2)
- AXIN1 (axin 1)
- BCL2 (BCL2 apoptosis regulator)
- CARM1 (coactivator associated arginine methyltransferase 1)
- CBFB (core-binding factor subunit beta)
- CCND1 (cyclin D1)
- CCNT1 (cyclin T1)
- CDK9 (cyclin dependent kinase 9)
- CHD1 (chromodomain helicase DNA binding protein 1)
- CITED1 (Cbp/p300 interacting transactivator with ED-rich tail 1)
- CREBBP (CREB binding lysine acetyltransferase)
- CTSD (cathepsin D)
- CXCL12 (C-X-C motif chemokine ligand 12)
- CXXC5 (CXXC finger protein 5)
- DDX5 (DEAD-box helicase 5)
- EBAG9 (estrogen receptor binding site associated antigen 9)
- EP300 (EP300 lysine acetyltransferase)
- ERBB4 (erb-b2 receptor tyrosine kinase 4)
- ESR1 (estrogen receptor 1)
- FKBP4 (FKBP prolyl isomerase 4)
- FOS (Fos proto-oncogene, AP-1 transcription factor subunit)
- FOSB (FosB proto-oncogene, AP-1 transcription factor subunit)
- FOXA1 (forkhead box A1)
- GATA3 (GATA binding protein 3)
- GPAM (glycerol-3-phosphate acyltransferase, mitochondrial)
- GREB1 (growth regulating estrogen receptor binding 1)
- GTF2A1 (general transcription factor IIA subunit 1)
- GTF2A2 (general transcription factor IIA subunit 2)
- GTF2F1 (general transcription factor IIF subunit 1)
- GTF2F2 (general transcription factor IIF subunit 2)
- H2AB1 (H2A.B variant histone 1)
- H2AC14 (H2A clustered histone 14)
- H2AC18 (H2A clustered histone 18)
- H2AC20 (H2A clustered histone 20)
- H2AC4 (H2A clustered histone 4)
- H2AC6 (H2A clustered histone 6)
- H2AC7 (H2A clustered histone 7)
- H2AJ (H2A.J histone)
- H2AX (H2A.X variant histone)
- H2AZ2 (H2A.Z variant histone 2)
- H2BC1 (H2B clustered histone 1)
- H2BC11 (H2B clustered histone 11)
- H2BC12 (H2B clustered histone 12)
- H2BC12L (H2B clustered histone 12 like)
- H2BC13 (H2B clustered histone 13)
- H2BC14 (H2B clustered histone 14)
- H2BC15 (H2B clustered histone 15)
- H2BC17 (H2B clustered histone 17)
- H2BC21 (H2B clustered histone 21)
- H2BC26 (H2B clustered histone 26)
- H2BC3 (H2B clustered histone 3)
- H2BC4 (H2B clustered histone 4)
- H2BC5 (H2B clustered histone 5)
- H2BC9 (H2B clustered histone 9)
- H3-3A (H3.3 histone A)
- H3C15 (H3 clustered histone 15)
- H3C8 (H3 clustered histone 8)
- H4C1 (H4 clustered histone 1)
- HDAC1 (histone deacetylase 1)
- HSP90AA1 (heat shock protein 90 alpha family class A member 1)
- HSP90AB1 (heat shock protein 90 alpha family class B member 1)
- JUN (Jun proto-oncogene, AP-1 transcription factor subunit)
- JUND (JunD proto-oncogene, AP-1 transcription factor subunit)
- KANK1 (KN motif and ankyrin repeat domains 1)
- KAT2B (lysine acetyltransferase 2B)
- KAT5 (lysine acetyltransferase 5)
- KCTD6 (potassium channel tetramerization domain containing 6)
- KDM1A (lysine demethylase 1A)
- KDM4B (lysine demethylase 4B)
- KPNA2 (karyopherin subunit alpha 2)
- MED1 (mediator complex subunit 1)
- MOV10 (Mov10 RNA helicase)
- MYB (MYB proto-oncogene, transcription factor)
- MYC (MYC proto-oncogene, bHLH transcription factor)
- NCOA1 (nuclear receptor coactivator 1)
- NCOA2 (nuclear receptor coactivator 2)
- NCOA3 (nuclear receptor coactivator 3)
- NR5A2 (nuclear receptor subfamily 5 group A member 2)
- NRIP1 (nuclear receptor interacting protein 1)
- PGR (progesterone receptor)
- POLR2A (RNA polymerase II subunit A)
- POLR2B (RNA polymerase II subunit B)
- POLR2C (RNA polymerase II subunit C)
- POLR2D (RNA polymerase II subunit D)
- POLR2E (RNA polymerase II, I and III subunit E)
- POLR2F (RNA polymerase II, I and III subunit F)
- POLR2G (RNA polymerase II subunit G)
- POLR2H (RNA polymerase II, I and III subunit H)
- POLR2I (RNA polymerase II subunit I)
- POLR2J (RNA polymerase II subunit J)
- POLR2K (RNA polymerase II, I and III subunit K)
- POLR2L (RNA polymerase II, I and III subunit L)
- POU2F1 (POU class 2 homeobox 1)
- PRMT1 (protein arginine methyltransferase 1)
- PTGES3 (prostaglandin E synthase 3)
- RAD21 (RAD21 cohesin complex component)
- RUNX1 (RUNX family transcription factor 1)
- SMC1A (structural maintenance of chromosomes 1A)
- SMC3 (structural maintenance of chromosomes 3)
- SP1 (Sp1 transcription factor)
- STAG1 (STAG1 cohesin complex component)
- STAG2 (STAG2 cohesin complex component)
- TBP (TATA-box binding protein)
- TFF1 (trefoil factor 1)
- TFF3 (trefoil factor 3)
- TGFA (transforming growth factor alpha)
- TLE3 (TLE family member 3, transcriptional corepressor)
- TNRC6A (trinucleotide repeat containing adaptor 6A)
- TNRC6B (trinucleotide repeat containing adaptor 6B)
- TNRC6C (trinucleotide repeat containing adaptor 6C)
- USF1 (upstream transcription factor 1)
- USF2 (upstream transcription factor 2, c-fos interacting)
- YY1 (YY1 transcription factor)
- ZNF217 (zinc finger protein 217)
